# melanoma

Organism: Homo sapiens
Source: Enrichr library OMIM Expanded
Set type: genes associated with a disease
Resource: http://www.omim.org/downloads

Genes (90):
- CXCR2 (C-X-C motif chemokine receptor 2)
- KPNA2 (karyopherin subunit alpha 2)
- CAV3 (caveolin 3)
- IQGAP1 (IQ motif containing GTPase activating protein 1)
- BAP1 (BRCA1 associated deubiquitinase 1)
- PRKACA (protein kinase cAMP-activated catalytic subunit alpha)
- PPP2CA (protein phosphatase 2 catalytic subunit alpha)
- HSP90AA1 (heat shock protein 90 alpha family class A member 1)
- APC (APC regulator of Wnt signaling pathway)
- ARHGEF4 (Rho guanine nucleotide exchange factor 4)
- HDAC2 (histone deacetylase 2)
- GIPC1 (GIPC PDZ domain containing family member 1)
- AHR (aryl hydrocarbon receptor)
- FUS (FUS DNA/RNA binding protein)
- HNF1B (HNF1 homeobox B)
- STK11 (serine/threonine kinase 11)
- VIPR1 (vasoactive intestinal peptide receptor 1)
- STAT3 (signal transducer and activator of transcription 3)
- JAK2 (Janus kinase 2)
- CMM (cutaneous malignant melanoma/dysplastic nevus)
- CREBBP (CREB binding lysine acetyltransferase)
- PIK3R1 (phosphoinositide-3-kinase regulatory subunit 1)
- CDKN2A (cyclin dependent kinase inhibitor 2A)
- NF1 (neurofibromin 1)
- PTPRU (protein tyrosine phosphatase receptor type U)
- OPRD1 (opioid receptor delta 1)
- LHCGR (luteinizing hormone/choriogonadotropin receptor)
- CDK4 (cyclin dependent kinase 4)
- CSNK2A2 (casein kinase 2 alpha 2)
- XRCC3 (X-ray repair cross complementing 3)
- CEBPA (CCAAT enhancer binding protein alpha)
- GTF2B (general transcription factor IIB)
- AIP (AHR interacting HSP90 co-chaperone)
- CMM4 (Melanoma, cutaneous malignant, 4)
- EP300 (EP300 lysine acetyltransferase)
- MBD4 (methyl-CpG binding domain 4, DNA glycosylase)
- ARNT (aryl hydrocarbon receptor nuclear translocator)
- ADCY2 (adenylate cyclase 2)
- NR2F1 (nuclear receptor subfamily 2 group F member 1)
- PTPRK (protein tyrosine phosphatase receptor type K)
- DRD2 (dopamine receptor D2)
- GNAS (GNAS complex locus)
- NHERF1 (NHERF family PDZ scaffold protein 1)
- CCND1 (cyclin D1)
- JAK1 (Janus kinase 1)
- IGF1R (insulin like growth factor 1 receptor)
- AKAP13 (A-kinase anchoring protein 13)
- SMAD1 (SMAD family member 1)
- MC1R (melanocortin 1 receptor)
- NFKB1 (nuclear factor kappa B subunit 1)
- TFAP2A (transcription factor AP-2 alpha)
- TSHB (thyroid stimulating hormone subunit beta)
- ADRB2 (adrenoceptor beta 2)
- TSHR (thyroid stimulating hormone receptor)
- GNAI2 (G protein subunit alpha i2)
- HNF4A (hepatocyte nuclear factor 4 alpha)
- BUB1 (BUB1 mitotic checkpoint serine/threonine kinase)
- MEN1 (menin 1)
- PLAG1 (PLAG1 zinc finger)
- AXIN2 (axin 2)
- CTNNB1 (catenin beta 1)
- ADCY5 (adenylate cyclase 5)
- RELA (RELA proto-oncogene, NF-kB subunit)
- SNAI2 (snail family transcriptional repressor 2)
- GNAQ (G protein subunit alpha q)
- CGA (glycoprotein hormones, alpha polypeptide)
- CRHR1 (corticotropin releasing hormone receptor 1)
- CTBP1 (C-terminal binding protein 1)
- THRA (thyroid hormone receptor alpha)
- CAV1 (caveolin 1)
- PTPN13 (protein tyrosine phosphatase non-receptor type 13)
- CREB1 (cAMP responsive element binding protein 1)
- NCOR2 (nuclear receptor corepressor 2)
- FOS (Fos proto-oncogene, AP-1 transcription factor subunit)
- HNF1A (HNF1 homeobox A)
- CDX2 (caudal type homeobox 2)
- CMM7 (Melanoma, cutaneous malignant, susceptibility to, 7)
- CDK1 (cyclin dependent kinase 1)
- RGS18 (regulator of G protein signaling 18)
- ADORA2A (adenosine A2a receptor)
- DRD1 (dopamine receptor D1)
- ADCY1 (adenylate cyclase 1)
- EGFR (epidermal growth factor receptor)
- PPARA (peroxisome proliferator activated receptor alpha)
- PTGIR (prostaglandin I2 receptor)
- CSNK2A1 (casein kinase 2 alpha 1)
- LHB (luteinizing hormone subunit beta)
- PTK2 (protein tyrosine kinase 2)
- HMGA2 (high mobility group AT-hook 2)
- POU2F1 (POU class 2 homeobox 1)
